Organism: Mus musculus
Source: miEAA, GO Annotations indirect mature

microRNAs (11):
- mmu-miR-337-3p
- mmu-miR-181a-5p
- mmu-miR-212-5p
- mmu-miR-706
- mmu-let-7b-5p
- mmu-miR-758-3p
- mmu-miR-3108-5p
- mmu-miR-9-5p
- mmu-miR-338-5p
- mmu-let-7e-5p
- mmu-miR-203-3p

microRNA set: negative regulation of protein homodimerization activity (GO:0090074)
